SET
Homo sapiens, miEAA, miRTarBase mature

microRNAs (74):
- hsa-miR-8052
- hsa-miR-4328
- hsa-miR-6505-5p
- hsa-miR-4729
- hsa-miR-7159-3p
- hsa-miR-1185-2-3p
- hsa-miR-5703
- hsa-miR-378a-5p
- hsa-miR-582-5p
- hsa-miR-4774-3p
- hsa-miR-18a-3p
- hsa-miR-502-3p
- hsa-miR-21-5p
- hsa-miR-1208
- hsa-miR-374a-3p
- hsa-miR-211-3p
- hsa-miR-3134
- hsa-miR-4772-3p
- hsa-miR-125b-5p
- hsa-miR-6772-3p
- hsa-miR-3148
- hsa-miR-8082
- hsa-miR-375-3p
- hsa-miR-6832-5p
- hsa-miR-1260b
- hsa-miR-185-5p
- hsa-miR-3152-5p
- hsa-miR-122-5p
- hsa-miR-3662
- hsa-miR-4797-5p
- hsa-miR-3132
- hsa-miR-7161-5p
- hsa-miR-5008-3p
- hsa-miR-4516
- hsa-miR-4451
- hsa-miR-4798-5p
- hsa-miR-6739-3p
- hsa-miR-3646
- hsa-miR-1185-1-3p
- hsa-miR-197-5p
- hsa-miR-4476
- hsa-miR-7515
- hsa-miR-3919
- hsa-miR-1200
- hsa-miR-145-5p
- hsa-miR-5681a
- hsa-miR-6876-5p
- hsa-miR-1324
- hsa-miR-548u
- hsa-miR-877-3p
- hsa-miR-4531
- hsa-miR-4668-5p
- hsa-miR-505-5p
- hsa-miR-766-5p
- hsa-miR-6891-5p
- hsa-miR-4515
- hsa-miR-296-3p
- hsa-miR-3199
- hsa-miR-4434
- hsa-miR-3936
- hsa-miR-484
- hsa-miR-423-3p
- hsa-miR-100-5p
- hsa-miR-4282
- hsa-miR-4699-3p
- hsa-let-7f-2-3p
- hsa-miR-3202
- hsa-miR-93-5p
- hsa-miR-199b-5p
- hsa-miR-4534
- hsa-miR-3171
- hsa-miR-26a-5p
- hsa-miR-548c-3p
- hsa-miR-3173-3p
